positive regulation of type IV pilus biogenesis
Escherichia coli K-12, Gene Ontology annotations

Any process that activates or increases the frequency, rate or extent of type IV pilus biogenesis.

Identifier: GO:1903658
Synonyms: positive regulation of TFP biogenesis; positive regulation of type 4 pilus biogenesis; positive regulation of type IV fimbria assembly; positive regulation of type IV fimbria biogenesis; positive regulation of type IV fimbriae assembly; positive regulation of type IV fimbriae biogenesis
Parent terms: is a positive regulation of cell projection organization; is a regulation of type IV pilus biogenesis
Regulates: positively regulates type IV pilus assembly
Aspect: biological process
Evidence codes: IDA direct assay

Genes annotated directly (1):
- sxy (transcriptional coactivator for CRP): involved in, IDA PMID:19502395
